Organism: Mus musculus
Source: MSigDB 2026.2.Mm, tumour phenotype ontology

Members (5):
Gpx7, Gon4l, Atp2a2, Mdm2, Per2

Gene set: MPT_INCREASED_MOUTH_TUMOR_INCIDENCE
greater than the expected number of neoplasms in the mouth tissues, usually in the form of a distinct mass, in a specific population in a given time period
Exact source: MP:0003750
